negative regulation of signaling
Xenopus tropicalis, Gene Ontology annotations

Any process that stops, prevents, or reduces the frequency, rate or extent of a signaling process.

Identifier: GO:0023057
Parent terms: is a regulation of signaling; is a negative regulation of biological process
Regulates: negatively regulates signaling
Child terms with annotated genes: negative regulation of receptor recycling (1); negative regulation of signal transduction (346); negative regulation of hormone secretion (4); negative regulation of synaptic transmission (5)
Aspect: biological process
Further genes annotated only to more specific terms: 356
Evidence codes: IEA electronic annotation

Genes annotated directly (1):
- pten (phosphatase and tensin homolog): acts upstream of or within, IEA
